Organism: Xenopus tropicalis
Source: Gene Ontology annotations
Aspect: molecular function
Evidence codes: IBA biological aspect of ancestor; IEA electronic annotation; ISS sequence or structural similarity

Genes annotated directly (2):
- snx14 (sorting nexin 14): enables, IEA
- wdr45b (WD repeat domain 45B): enables, ISS; IBA

Genes annotated directly: enables, IBA (8):
wipi1, plekha4, plekha5, wdr45, wipi2, sestd1, hip1r, hip1

GO term: phosphatidylinositol-3,5-bisphosphate binding
Binding to phosphatidylinositol-3,5-bisphosphate, a derivative of phosphatidylinositol in which the inositol ring is phosphorylated at the 3' and 5' positions.
Identifier: GO:0080025
Synonyms: PtdIns(3,5)P2 binding
Parent terms: is a phosphatidylinositol phosphate binding; is a phosphatidylinositol bisphosphate binding
